Organism: Mus musculus
Source: Gene Ontology annotations
Aspect: biological process
Evidence codes: IBA biological aspect of ancestor; IGI genetic interaction

Genes annotated directly (2):
- Mlh1 (mutL homolog 1): acts upstream of or within, IGI with Msh2 PMID:12743174
- Msh2 (mutS homolog 2): acts upstream of or within, IGI with Mlh1 PMID:12743174 | involved in, IBA

Further genes annotated to more specific terms (21):
Aicda Batf Ccr6 Cd40lg Ercc1 Exo1 Exosc3 Exosc6 Hspd1 Icosl Lig4 Msh6 Nbn Nfkbiz Pcyt1a Rnf168 Rnf8 Sanbr Swap70 Ung Xrcc4

GO term: somatic recombination of immunoglobulin genes involved in immune response
The process in which immunoglobulin genes are formed through recombination of the germline genetic elements, also known as immunoglobulin gene segments, within a single locus following the induction of and contributing to an immune response.
Identifier: GO:0002204
Parent terms: is a somatic diversification of immunoglobulins involved in immune response; is a somatic recombination of immunoglobulin gene segments
Child terms with annotated genes: isotype switching (23)
